# NONHSAG045408

Organism: Homo sapiens
Source: miEAA, NPInter precursor

microRNAs (2):
hsa-mir-98, hsa-mir-196a-2
